positive regulation of phospholipid translocation
Homo sapiens, Gene Ontology annotations

Any process that increases the frequency, rate or extent of the translocation, or flipping, of phospholipid molecules from one monolayer of a membrane bilayer to the opposite monolayer.

Identifier: GO:0061092
Parent terms: is a positive regulation of cellular component organization; is a regulation of phospholipid translocation; is a positive regulation of phospholipid transport
Regulates: positively regulates phospholipid translocation
Child terms with annotated genes: positive regulation of phosphatidylserine exposure on apoptotic cell surface (2)
Aspect: biological process
Evidence codes: IDA direct assay; IEA electronic annotation

Genes annotated directly (3):
- ABCB4 (ATP binding cassette subfamily B member 4): involved in, IDA PMID:17523162
- ATP8A2 (ATPase phospholipid transporting 8A2): involved in, IEA
- CDC50A (cell division cycle 50 P4-ATPase accessory subunit A): involved in, IDA PMID:25947375

Further genes annotated to more specific terms (2):
- FASLG (Fas ligand)
- XRCC4 (X-ray repair cross complementing 4)
